Organism: Homo sapiens
Source: Harmonizome dataset PFOCR Pathway Figure Associations 2024
Set type: pathway
Association: protein-pathway associations extracted from figures in published literature
Measurement: association by literature curation

Genes (11):
CAMK2D, CDC42, CELSR2, CTNNB1, KREMEN1, PRKCA, RHOA, RYK, SFRP4, VANGL1, WNT11

Gene set: PMC3189939__F3
CAFET Algorithm Reveals Wnt/PCP Signature in Lung Squamous Cell Carcinoma (Pathway Figure Optical Character Recognition, )
Study: PMC3189939
Link: https://pfocr.wikipathways.org/figures/PMC3189939__F3.html
